Organism: Homo sapiens
Source: miEAA, GO Annotations indirect mature

microRNAs (3):
- hsa-miR-1-3p
- hsa-miR-106b-5p
- hsa-miR-615-3p

microRNA set: spermatogonial cell division (GO:0007284)
